Set: TRAPPC4
Species: Homo sapiens
Database: Enrichr library BioPlex 2017
Set type: proteins that physically interact with the named protein or belong to its complex
Resource: http://bioplex.hms.harvard.edu/

Genes (18):
TRAPPC5, CNN2, STMN4, KANK4, CABS1, TRAPPC12, BCL2L14, AARSD1, INTU, GRAMD1B, GLB1, BTBD1, GATA2, TRAPPC2, RAB30, TRAPPC1, CCDC102B, TBC1D14
